Organism: Rattus norvegicus
Source: Gene Ontology annotations
Aspect: cellular component
Evidence codes: IDA direct assay

Genes annotated directly (1):
- Gnrh1 (gonadotropin releasing hormone 1): located in, IDA PMID:6183141

GO term: neurosecretory vesicle
A large cytoplasmic membrane-bounded vesicle with an electron dense granular core, up to 150-200 nm in diameter, found in neurosecretory cells in the hypothalamus.
Identifier: GO:1990008
Parent terms: is a granular vesicle
